# Hodgkin's lymphoma

Organism: Saccharomyces cerevisiae S288C
Source: Alliance of Genome Resources disease annotations
Evidence codes: IEA electronic annotation

A lymphoma that is marked by the presence of a type of cell called the Reed-Sternberg cell.

Associated genes (1):
- GTT2 (glutathione transferase GTT2): implicated via orthology, IEA based on GSTT1 (Hsa)

Identifier: DOID:8567
Synonyms: CHL; HL; Hodgkin's disease; Hodgkin's sarcoma; Hodgkin disease; Hodgkin lymphoma
Parent terms: is a lymphoma
